Gene set: regulation of establishment of planar polarity (GO:0090175)
Species: Drosophila melanogaster
Database: FlyEnrichr library GO Biological Process GeneRIF
Set type: genes linked to the term through PubMed papers that mention both

Genes (18):
aPKC, Cdc42, ds, dsh, Egfr, fj, ft, fw, fz, kermit, Nek2, pk, Rac1, Rac2, salm, salr, Vang, Wnt4
